RNAi Phenotypes WormBase 2018
Organism: Caenorhabditis elegans
Source: WormEnrichr
Each entry lists genes associated with a phenotype.

centrosome attachment defective early emb WBPhenotype:0000771: zyg-12, rfc-3, sun-1, dli-1, lis-1
cell position defective WBPhenotype:0002402: ctr-9, rtfo-1, pafo-1, cdc-73, leo-1
bag of worms WBPhenotype:0000007: hsf-1, ost-1, sbp-1, ftt-2, ned-8, mtm-3, ubc-12, ula-1
kinker WBPhenotype:0000002: unc-55, npr-2, rotr-1, csq-1, W05H7.2, coq-1, nas-36
intestinal cell morphology variant WBPhenotype:0000902: let-413, elt-2, mep-1, pcs-1, daf-15, hmt-1, let-363
microtubule polymerization variant WBPhenotype:0001591: txdc-9, ran-1, tbcd-1, cct-3, tac-1, zyg-9, zyg-8, klp-7
centrosome pair and associated pronuclear rotation variant WBPhenotype:0000766: dhc-1, nud-1, tbb-1, tbb-2, dnc-2, ben-1, zyg-9
nuclear pore variant WBPhenotype:0001832: eif-2alpha, npp-3, npp-13, npp-19, nekl-1, Y71G12B.5, npp-12
spontaneous spicule protraction WBPhenotype:0001741: plc-3, tnt-4, tnt-2, tnt-3, mup-2
mRNA export variant WBPhenotype:0001568: uaf-2, uaf-1, nxf-1, hel-1, nxt-1, Y82E9BR.2
electrophysiology variant WBPhenotype:0001315: kvs-1, clh-3, unc-116, mps-1, shk-1, gck-3, shl-1
uterus morphology variant WBPhenotype:0000289: sos-1, hlh-2, fzr-1, rsef-1, cog-1, chp-1, mac-1
transgene expression reduced male WBPhenotype:0001279: hlh-2, nhr-67, cyb-3, sys-1, zen-4, cdk-1
neuron cell body absent misplaced WBPhenotype:0001333: hlh-14, hlh-2, mltn-1, dig-1, tat-1
retarded heterochronic variations WBPhenotype:0000438: sea-2, alg-1, lit-1, dcr-1, alg-2, pop-1, apl-1
RNA expression variant WBPhenotype:0000113: nol-56, rgr-1, alg-1, nola-3, dcr-1, eif-6, C25A1.16, nhr-80
brood size variant WBPhenotype:0000673: gpx-1, drsh-1, car-1, rog-1, ipp-5, lfe-2
stuffed pharynx WBPhenotype:0001281: tam-1, pqn-54, abu-7, abu-6, abu-8, abu-15
feeding reduced WBPhenotype:0002241: pqn-54, abu-7, abu-6, abu-8, abu-15
organism metabolism processing variant WBPhenotype:0000027: gpdh-3, mmcm-1, ldh-1, cgt-3, mmab-1, cept-1, pcyt-1, mmaa-1
protein expression ectopic WBPhenotype:0001409: glp-1, fog-3, puf-5, cye-1, tac-1, puf-6, puf-7, gld-1
nucleolus variant WBPhenotype:0000722: eef-1A.1, puf-5, puf-6, ned-8, puf-7, gld-1
oocytes stacked WBPhenotype:0001924: syf-3, vbh-1, puf-5, puf-6, puf-7, ddx-46, eftu-2, prp-3
egg morphology variant WBPhenotype:0000037: puf-5, hars-1, puf-6, puf-7, nhr-6
axon branching variant WBPhenotype:0000633: ptp-3, ZC262.7, unc-116, pst-1, gei-1, rack-1, hum-7
vulval cell induction variant WBPhenotype:0001272: fog-1, hda-1, ced-10, nhr-25, cwn-1, mom-2, rac-2, elac-2
protein acetylation variant WBPhenotype:0001917: hda-1, set-1, dpy-27, cbp-1, sdc-2, sir-2.1, cra-1
C lineage variant WBPhenotype:0000832: Y39G10AR.11, gsk-3, dapk-1, pcyt-2.1, oac-39
meiotic sister chromatid segregation variant WBPhenotype:0001898: scc-2, htp-3, coh-3, htp-2, htp-1, rad-51, rec-8
one cell shape defective early emb WBPhenotype:0001176: memi-1, gfat-2, memi-2, gfat-1, memi-3, cdk-1
neuron number variant WBPhenotype:0001312: cbp-1, cwn-1, dsh-2, ceh-10, pop-1, rho-1, dsh-1
cell division polarity variant WBPhenotype:0001235: mes-1, mig-5, gsk-3, dsh-2, src-1, mig-2
body wall muscle physiology variant WBPhenotype:0001292: bar-1, lin-17, pry-1, egl-20, axl-1, lit-1, dsh-2, pop-1
nuclear anchoring variant WBPhenotype:0001997: anc-1, mig-5, gsk-3, mom-5, dsh-2, mom-2, src-1
body axis development variant WBPhenotype:0000578: arx-3, mig-5, gsk-3, cdc-42, mom-5, arx-2, dsh-2, mom-2
head notched WBPhenotype:0000379: egl-27, hmg-1.2, dpy-22, ceh-32, trr-1
cuticle integrity variant WBPhenotype:0001211: grh-1, tni-3, tni-1, unc-27, sec-23, cuti-1
body muscle displaced WBPhenotype:0000088: nhr-40, mua-6, mup-4, mua-3, ifa-3
fertility variant WBPhenotype:0000145: sel-8, nhr-25, itr-1, bec-1, egl-8
extra gonad arms WBPhenotype:0001928: cki-1, efl-1, nhr-25, fzr-1, lin-35, lin-36
